response to insecticide
Homo sapiens, Harmonizome dataset GO Biological Process Annotations

Any process that results in a change in state or activity of a cell or an organism (in terms of movement, secretion, enzyme production, gene expression, etc.) as a result of an insecticide stimulus. Insecticides are chemicals used to kill insects. (Gene Ontology, GO_0017085)

Link: http://amigo.geneontology.org/amigo/term/GO:0017085
Set type: biological process
Association: gene-biological process associations from curated gene annotations
Measurement: association by literature curation

Genes (10):
- SCN1B (sodium voltage-gated channel beta subunit 1)
- TH (tyrosine hydroxylase)
- DDC (dopa decarboxylase)
- SCN2B (sodium voltage-gated channel beta subunit 2)
- CPOX (coproporphyrinogen oxidase)
- CYP17A1 (cytochrome P450 family 17 subfamily A member 1)
- NR4A2 (nuclear receptor subfamily 4 group A member 2)
- FECH (ferrochelatase)
- CYP11A1 (cytochrome P450 family 11 subfamily A member 1)
- CCNB1 (cyclin B1)
